Organism: Drosophila melanogaster
Source: Gene Ontology annotations
Aspect: molecular function
Evidence codes: IEA electronic annotation; NAS non-traceable author statement; TAS traceable author statement

Genes annotated directly (1):
- RNaseMRP:RNA: enables, TAS PMID:20855541; IEA

Complexes and other annotated entities (1):
- Ribonuclease MRP complex: enables, NAS PMID:31287870

GO term: ribonuclease MRP activity
Catalysis of the site-specific cleavage of RNA by a catalytic RNA-mediated mechanism; substrates include the A3 site in the ITS1 of pre-rRNA.
Identifier: GO:0000171
Synonyms: RNase MRP
Parent terms: is a RNA endonuclease activity; is a hydrolase activity, acting on ester bonds
